# Type II protein secretion system complex

Organism: Homo sapiens
Source: Enrichr library Jensen COMPARTMENTS
Set type: proteins located in a subcellular compartment
Resource: http://compartments.jensenlab.org/

Genes (11):
OMA1, CBS, COX4I2, SFTPA1, C2, SFTPA2, HSPB3, EMC3, NLRP6, COX4I1, MT-ND4
